# MYB77 binding targets (part 3 of 3)

Organism: Arabidopsis thaliana
Source: Plant Cistrome DAP-seq (O'Malley et al. 2016)
Assay: DAP-seq on native, methylated leaf genomic DNA
Peaks: 27263
Target rule: peak summit from 1,000 bp upstream to 200 bp downstream of the gene start

Genes with a peak near their start, continued:
HSI2, ARO3, AT1G61460, p24delta5, AT3G57850, AT5G65820, IMPA-6, CRK13, AT1G73750, LCR6, AT5G66790, AT1G71760, CLV3, AT1G16025, AT2G46780, AT4G18465, AT3G05300, HT1, CYP705A5, EXPA17, AT1G02760, AT1G13630, AT4G08540, AT1G47740, UMAMIT40,
AT1G14260, AT1G72140, IDH-VI, DUO1, MAP70-2, DPL1, AT5G35695, AT2G42020, CYL1, c-NAD-MDH2, AT4G38932, AT1G59535, AT4G28100, OSH1, AT5G10410, AT3G60770, AT5G11680, AT3G50650, KCO3, AT5G02615, RLT2, AT1G61400, AT5G06790, AT1G69470, AT1G07175,
AT1G05290, AT5G42320, AT3G02280, TIL1, COB, AT1G29090, AT5G39470, RIE1, AT2G20560, AT1G28570, DML1, AT4G36600, TRX5, AT1G15170, AT3G13480, AT5G57860, NUDT4, AT5G43100, AT2G15630, AT4G04340, TPS1, AT5G17720, AT1G06890, AT5G64541, AT1G76770,
MIR846, AT3G47370, AT1G29240, AT2G18860, PFT1, EGY1, AT5G45020, ABCG21, AT1G76230, AT1G04800, AT1G05210, SCPL7, AT5G64735, SLD1, SNOR37-2, IAA15, AT3G56430, MIR833a, MEF22, AT1G01230, AT1G05170, AT1G02380, AT2G42900, ORC4, AT1G18773,
AT4G34840, AT3G01710, NIP1;2, RRA3, AT2G30670, AT5G10235, AT1G49180, ROPGEF13, ASE3, LCR34, cPT8, AT3G60270, AT1G78172, AT5G52820, AT3G52030, SR30, AT1G08390, AT4G17240, AT3G17640, RLF, AT3G26700, OFP13, AT3G45673, MPK19, AT5G09880,
MLO12, AT5G48420, AT5G53310, AT3G14330, AT3G11960, VHA-A, AT3G11450, AT2G01400, AT3G57400, AT4G37480, AT5G40382, WAK4, SRS3, AT3G47190, AT4G23000, LHCB4.1, CNGC7, SVB, BIGYIN, APK, COR413-PM1, AT1G76840, AT1G68860, AT4G22090, MAP18,
AT4G05590, AT5G18755, MKK2, AT5G65609, AT5G39330, AT3G13226, AT4G21323, COR47, SHM1, AT3G43750, AT3G14750, AT5G42690, AT5G46390, ELI3-1, GSL8, FAD3, AT3G55160, XXT5, AT4G16790, ERG28, LBD4, AT5G62560, ABA2, AT4G17680, BGL2,
ATPXG2, AT3G47830, AT3G20930, AT3G61390, AT4G22830, WRKY10, AT1G71430, AT5G61660, AT2G23834, AT3G19184, MIR399d, SOS1, AT5G15340, AT4G23895, AT1G22910, FUT12, AT5G07322, AT3G19920, AT2G45870, AT3G59660, AT5G10660, AT5G46990, AT5G11850, PG2, AT1G73875,
AT2G25430, AT5G24240, AT3G07025, AT3G47920, AT5G54970, CDC48C, FRO8, AT3G60760, AT5G16300, AT1G67340, AT5G46640, AT1G48315, DAR7, AT5G02385, AT1G21326, NRAMP4, AT5G31412, AT3G60810, AT5G44574, AT1G26208, MIS12, MGH3, AT5G60760, AT1G75740, AT1G23340,
AT2G41970, PRP40A, SNL6, AT3G55605, AT1G60070, AT5G13380, DAU2, APG10, CLV1, SWAP70, AT1G02540, AT2G27900, AT1G35333, AT3G54470, AT1G65190, AT1G06480, CSLA07, AT1G08032, TET17, RDUF1, AT5G62240, AT3G02555, AT1G26370, AT1G11340, AT3G45880,
AT5G13070, AT2G39782, AT1G05970, NAK, TAF15b, AT4G40042, AT2G44600, AT4G21660, AT4G02750, VDAC1, AT5G26200, LECRKA4.3, AT1G19690, ST4B, AT4G36640, AT5G55660, AT1G67470, PIP1A, AT5G04238, AT1G74240, HCC1, MYB3, AT4G26490, AT4G03480, AT3G57780,
AT2G42390, AT3G06340, AT5G56670, AT1G54790, AT3G53830, AT4G21745, AT2G25409, AT2G28710, ARGAH2, AT2G33255, AT3G23530, AT1G34770, AT2G02023, AT1G14930, TIC55-II, AT4G23040, AT5G36280, LRB1, AT5G46890, AT5G51370, AT5G37010, AT4G22517, AT2G35840, RDR2, emb1644,
AT3G46210, AT3G59765, AT5G64401, AT3G24000, MGT2, AT5G44680, AT1G56120, AT2G29790, AT1G28070, CID3, AT1G26660, AT1G01830, EDS5, AT3G54240, AT5G52490, TRXF1, AT5G44520, AT4G11320, MKK9, UFO, CEL5, AGL52, ST4C, AT2G42885, AT5G01075,
AT5G38100, AT1G65570, SPL2, CRS1, ADCL, AT4G02325, U3D, CKL6, SWN, PI-4KBETA2, AT2G38740, AT5G52720, AT1G75210, AT4G02800, TMM, AT2G02720, AT1G57660, AT1G15970, AT1G66080, AT1G32860, LEA4-5, MYB1, AT1G48040, TET11, TH7,
AT2G27200, bZIP42, AT5G19100, AT2G03690, AT2G38646, IDD5, AT5G02180, AT3G02880, AT3G02590, AT5G51510, AT3G05270, SUS5, PDF1.2, AT4G18920, AT3G49307, SUN1, AT1G57613, AT3G47210, AT2G20330, SAMC1, HBP5, AT5G61540, SS3, VIM3, AT5G15070,
AT5G37870, PIP2E, AT4G02030, AT5G05800, IMPA-1, AT1G72480, PIP1;4, PAM1, AT2G44198, HVA22A, LSH2, AT5G37478, AT3G60180, AT1G31080, AT4G04480, AT4G14272, AT2G43300, ACS10, AT3G17400, AT4G28690, AT4G21170, AT3G54910, AT5G16740, AT5G36000, GT-1,
TOM3, AT1G25370, AT2G27229, AT4G34920, AT3G04980, AT3G17540, HOG1, AT2G05294, AT1G80610, AT5G57400, AT3G28830, PEI1, AT4G34310, AT1G04770, AT1G35430, RPN1A, CLE17, CYP81F3, AT1G54420, XTH6, AT4G27560, ABCG42, AT3G50690, AT3G28530, AT3G21380,
AT3G61827, MIR164a, PUB39, SIP4, AT3G17365, GLX2-4, LCV1, AT4G35030, AT5G22850, AT3G21300, AT5G49050, NHX4, HLECRK, AT5G36920, APEM9, AT3G47836, PMSR3, AT1G33350, AT2G42750, AT4G32440, AT5G16140, AT1G32172, AT5G24130, AT2G37870, AT4G31110,
AT1G62978, XTH25, AT1G77620, DEG10, AT4G03443, AT3G18410, PS1, AT1G06610, AT3G17998, UMAMIT43-psi, AT3G45050, PnsL2, AT2G28870, AT3G15480, AT1G66940, AGL81, WAKL4, AT1G12570, AT5G23027, GLX2-1, AT5G26760, KNAT7, ATMDAR2, MAB1, AT5G23212,
AT5G47900, AT3G05100, AT3G27425, AT1G73380, ESP, AT2G37820, UBC25, AT3G48115, AT5G20860, AT1G09310, LTI78, OPT6, AT1G06620, LP1, ATSTE14B, MET18, CSN6A, AT3G47000, AGP7, AT2G05910, AT4G27620, ET2, AT1G12845, AT4G25170, AT4G09060,
SCO2, AT1G66420, AT3G57720, AT5G44490, SCPL15, AT1G76450, AT3G09160, AT3G07320, AT2G33585, MO1, ISU2, SRF4, AT2G26355, AT2G20780, AT2G43871, AT1G69030, DGK4, FRS4, AT4G14746, PERK9, AT2G14460, AT5G42840, AT1G69990, AT1G08170, CCB3,
ABCB9, AT4G28068, NAC032, AVA-P1, RPB5E, AT5G65615, AT5G65535, AT1G15860, PTAC14, AT4G25672, GA20OX3, NDT1, AT1G78760, MIR168b, AT1G06515, AT3G26350, PIRL3, ftsh9, BGAL11, AT1G17630, AT5G12950, UBA1, STL2P, HGPT, AT4G08555,
TOPP2, CYCP2;1, AT1G03740, TAAC, FER, AT2G15260, AT2G35910, CDPK1, EIF3G2, NRPB6B, AT5G45060, ALDH7B4, SEN2, PYRB, AT2G37990, AT3G26080, AT5G06430, FLA20, AT3G18230, AT2G36650, AT1G02710, FBS2, AT3G50685, LCR33, AT5G56370,
AT5G19120, AT3G22720, SPD1, AT3G21210, MYC2, AT4G05494, TBL1, S1P, AT3G59310, PAL2, AKN2, AT5G52620, AT5G01420, AT5G18407, cPT4, ERD2, AT4G08210, YLMG1-2, AT3G05470, AT3G05905, NDT2, AT1G08790, AT2G24170, AT2G18876, RDUF2,
AT2G24510, ROPGEF7, AT1G53780, SLO2, AT4G36105, AT5G44300, TBL21, AT4G35025, AT1G34315, NHL2, KCS15, AT1G10490, CNGC12, FRO4, AT5G15820, AT5G06970, AT1G06550, AT4G23205, AT4G06598, AT1G77280, MEE49, AT3G15760, AT2G44578, AT5G48020, AT1G21920,
AT2G01790, RHA3B, AT3G18310, IGMT5, AT5G66820, CAD9, FaTA, AT2G26050, MAP65-9, AT3G13435, BAT5, LEJ2, HAC5, AT5G53920, AT2G34700, AT2G30350, AT3G54150, MEE69, SCRL20, AT3G03040, AT2G04520, AT1G29785, WRKY46, ABCG32, TUA3,
AT4G28330, AT4G03440, AT1G50590, PIPK10, CYCA1;2, Toc90, AT3G44740, AT5G20060, LCR32, GGPS4, AT3G06895, SCE1, SAR1, pde194, CSY5, AT5G64420, AT4G29950, NET1D, AT5G61495, ABCB28, WNK2, AT3G17020, AT5G45840, AT4G18970, VFB1,
BBX26, AT2G40450, AT1G51970, AT4G26580, PLDALPHA1, AT5G37790, AT5G66840, SK13, UGP2, AT3G28220, AT4G09970, AT5G02021, ATG2, URH2, AT5G03880, AGF1, SLP2, IP5PI, AT2G46120, AT1G66800, CIPK13, AT1G63100, ATK2, AT1G05330, AT1G49990,
AT2G17710, NSP3, AT4G35120, NADP-ME4, AGP4, AT5G53590, AT1G25375, Iqd4, AT5G56730, AT1G04171, AT1G47830, AT1G12450, YAK1, AT4G36660, BCAT7, AT5G09280, RWA3, AT1G67180, AT3G55060, AT5G59740, ATOZI1, AT2G20635, AT3G02330, WRKY47, AT2G26370,
AT1G51380, ATE2, FP3, eIF4E3, FMO GS-OX2, MAN6, AT3G17152, ANL2, UGT72B3, KEA3, AT1G61470, XIB, AT1G49580, AT1G77520, CRF11, AT3G59130, AT5G38040, AT3G45080, CSDP1, WRKY41, AT1G51560, ARABIDILLO-1, AT4G22753, LCR28, AGO4,
PP2-A7, TLP-3, AT1G33640, AT2G45850, AT5G16700, Cand7, AT2G43530, ABCG27, CYCD4;1, AT2G21480, LIP1, AT5G01250, CID10, AT5G15880, AT4G17940, AT1G75400, GBSS1, NAD-ME1, AT4G24830, AT2G02060, AT3G30456, AT3G04700, SPL10, SVP, AT4G10790,
AT4G35610, AT1G62190, PLC5, RCI2B, SCD1, AT1G58242, AT3G01230, AT3G60647, ENODL16, TOE2, AT5G17262, SECE1, AT4G26910, SKOR, RHON1, MTK, AT5G55440, AT1G10850, AT5G18340, CRK24, AT5G61880, AT5G02590, AT5G54067, cwINV4, FMO GS-OX4,
AT3G45093, HMGA, AT1G26761, RHB1A, DJ1D, AT5G16220, AT5G03100, ATL43, EMB175, GPAT2, AT5G53710, AtRZ-1b, PFA-DSP2, AT2G22660, AT1G12411, AT1G33415, AT3G17430, AT5G17510, LRL2, AT3G12955, AT2G14760, AT3G46668, AT5G28690, FAMT, DUF9,
AT2G01680, AT5G59600, LQY1, AT2G14710, AT3G27210, AT5G16640, CTEXP, AT3G10460, AT4G03010, GUS2, AT1G05860, AT1G55625, AT4G12680, EBP, AT5G07570, STP12, AT5G23370, AT1G48450, AT5G44330, AT5G26700, PRXCB, AT4G00893, AT1G30090, AT1G78070, CLE26,
AT5G07980, AT5G42670, AT1G29830, OPS, AT1G73660, AT5G03250, AT1G61710, AT2G42060, AT4G11860, AT2G02050, AT2G02510, SCRL12, AT1G27160, AT1G50730, AT5G38730, AT2G44630, AT1G15810, MYB23, AT3G53730, FSD1, MAP1B, EXPA9, EXO70H1, CHX4, AT3G43580,
AT2G19680, EMB2813, CUL4, AT1G22750, RABA5E, AT5G43590, AT3G18360, UMAMIT47, AT5G63640, AT1G73110, AT5G16810, AT4G16720, AT4G20325, AT4G32620, EIF3C, AT2G03505, RTFL3, AT3G61035, AT4G21720, AT5G59470, IPT7, bZIP5, AT1G34160, AT2G21640, CRK27,
NS2, AT1G18265, CER4, AT4G23760, UMAMIT31, PS2, AT5G40510, AT5G07170, AT5G58750, AT3G09700, AT1G35220, AT2G46060, TAC1, EHD1, AT5G54540, DEL3, AT1G14010, CRK40, KCS20, AT2G21300, MYC4, AT5G38060, AT3G23840, AT1G33110, AT3G22723,
LAC3, BGLU31, AT1G44740, AT1G77100, AT1G78450, AT4G30380, AT3G02715, AT5G01940, APG5, AT3G50050, AT4G22240, GRP23, AT1G23240, AT4G01570, AT5G35570, AT3G22150, AT1G62420, G18F, AT3G19610, AT5G09430, RALFL24, AT5G02570, NAC057, AT5G60370, DMP7,
AT4G15630, TAP46, CHR17, AT5G50890, AT1G73970, AT5G23350, PNG1, AT4G05136, AT1G14190, AT2G33051, AT3G12760, AT4G36648, AT2G38450, AT1G13670, EXPA8, AT3G04490, AOC4, AT3G10780, AT3G60260, AT2G10975, PHI-1, MIR403, AT4G15160, AT5G52970, PP2-A8,
AT1G75560, AT1G23980, AT3G60590, AT3G57020, AT5G37970, FAC19, ROPGEF10, AT2G47370, BTI2, AT3G01322, UGT76E1, AGAL1, AT5G01700, PIS2, AT3G14840, STIPL1, RIC6, PMP22, AT4G14815, RGP5, ADG1, IRX12, AGF2, AT5G08390, CPK2,
AT1G17615, AT1G21510, AT1G20540, TIP5;1, AT5G53260, ARFA1B, AT3G45750, AT3G06530, AT5G45880, AT2G39620, AT1G78840, RPF3, CYP93D1, AT3G18930, AT3G11110, AT5G53592, EXO70H2, GolS3, MEE65, AT4G39756, AT5G08660, AT3G25150, AT5G37590, MEE22, SUB1,
AT5G38070, ESE2, CRT1a, EMB1241, AT5G13890, AT4G00350, AT5G13240, OSB3, AGP17, AT1G28250, TCP9, PTR4, AT5G12280, AT2G43580, AT1G29680, AT4G14819, ABCI12, AT5G14470, AT2G15730, AT4G21580, AT4G34140, AT4G16230, AT5G42220, PYL5, CBP60G,
AT1G44990, AT5G66550, AT5G44590, AT5G04910, AT2G45670, AT5G08250, AT5G57535, GER1, AT5G12120, AT3G45230, NEK3, AT4G35430, LCD, ORA47, AT1G68410, ATS1, GH9C1, AT5G60010, AT5G61280, AT5G25270, AT5G05550, AT1G17285, AT3G59610, AFB2, AT3G23450,
HVT1, AT5G37420, HSFA3, AT1G48530, AT2G24645, AT1G61475, AT2G24310, AT2G27850, AT5G03820, AT1G70209, MORF9, TRS120, AT3G07200, ELP1, AT3G58280, RALFL27, AT4G14300, AOP1, XBAT33, AT5G19290, AT5G43930, XBAT34, AT3G51140, AT4G00232, SMC6A,
BSK7, TIP3;1, AT4G31470, 4CL2, LCR63, AT2G35747, AT3G24490, MYB9, AT5G05990, AT3G11230, PUM10, AT4G18815, TADA, AT1G67570, AT5G65166, EXPA4, AT2G01800, RNS2, HOS3-1, CALS5, AT4G38350, AT1G69980, IMP4, AT3G24840, AT2G41050,
SAMDC, AT3G17890, KAT2, AT4G35720, AT5G64230, AT1G69400, AT3G59670, AT3G24210, AT2G31820, CYP78A9, AT1G11110, AMS, PRPL35, AT3G22345, AT3G50570, AT2G28920, AT2G41360, MBD8, AT2G22941, CRK29, YSL6, TOM5, AT4G17180, APD1, MIR408,
AT3G11470, AT4G09300, Lhca5, AT4G01455, AT2G38150, MYB3R-5, WEB1, AT2G19630, AT1G31910, AT4G19220, AT1G28690, WRKY62, CYCD7;1, CNGC4, TBL20, AT2G16955, AT2G14095, AT1G76970, AT2G36485, AT2G25280, AGL97, AT5G63440, DLAH, AT2G47870, PP7,
AT2G24560, AT5G22190, HD2C, AT4G23840, AT2G18810, AT1G80280, CAF1, ABCA7, AT1G35545, AT3G44755, AT1G51670, ELIP2, AT3G10185, CDKB2;1, AT1G22651, AT3G51350, AT2G27389, AT3G56420, MYB12, CKB4, TK1a, AT3G19630, AT1G21530, AT5G19230, TRM13,
MYB64, AT1G64255, AT5G54062, AT4G09150, AT3G26730, AT3G61678, ANX1, EXO70E1, PRA1.G2, BMY2, AT5G07630, TBL24, AT5G66710, AT3G10116, AT3G05670, CASP5, AT3G24670, AT5G50060, GC1, AT3G18840, AT5G64850, PP2-B5, GAUT1, AT5G03420, ZML2,
AT1G30750, TPS02, AT5G52330, HCS1, AT2G26882, CHLI1, PEX12, CRR2, AT5G08075, AT2G21860, AT1G79210, AT1G15740, AT3G60238, AT5G55220, AT5G55131, AT2G36290, PAO3, AT5G13230, AT1G36280, AT3G25545, RK2, AT5G07030, NPSN11, AT1G15840, AT3G05610,
AT3G09595, AT3G42860, UGT88A1, AT2G20760, AT1G62914, Fes1B, AT1G42120, AT1G05780, AT3G12370, PDLP4, TBP1, AT5G42910, AT5G21950, MHK, AT4G05460, AT3G23310, ULI3, AT4G02655, AT5G41450, KASI, AT4G02000, AT5G40250, CPL2, AT5G39230, AT3G07590,
AT3G21000, AT5G26150, AT3G15910, AT5G41950, EXPA2, AT1G25360, AT2G27460, AT5G55060, NAS2, AT1G04810, MEE20, EXPA16, AT3G19530, AT5G40060, AT4G28550, CYP79B3, AT3G53190, TIN1, TED4, TIFY8, AT5G20950, SYP132, AT3G58930, LAZ1, AT2G40650,
AT1G12310, AT3G05625, ATSAC1B, AT1G20040, CDEF1, AT1G33480, AT3G60580, AT5G36980, TBL45, AT3G22421, AT5G40270, AT5G54585, PSBO2, ADS1, AT2G15760, OGG1, TI1, AT3G49060, AT3G63450, ACOS5, PETE1, PyrD, AT3G52390, UVH3, AT2G46420,
AT5G04670, AT4G35910, AT1G11380, AT1G76670, AT5G40020, AT1G32020, EOL2, MPK7, EXO70D1, sks8, AT1G56310, AT3G02645, AT4G39520, ACR8, AT1G68872, XPB2, PDH-E1 ALPHA, AT2G32090, PHO2, Phox1, AT5G51570, AT4G19985, AT5G48110, PIP1;5, AT5G67150,
AT3G43400, ckl8, AT5G04060, AT3G61920, AT5G14330, AT5G59450, AT5G50500, AT2G28730, AT5G01120, RALFL8, AT3G46500, SR45a, AT1G14910, UBC17, AT4G01460, MYB85, AT1G52155, AT5G19920, AT5G49138, AT5G07150, AT4G19865, AT4G31615, CYP702A2, AT1G52860, AT5G08139,
CPK27, FDM4, ALP, MAP65-1, AT2G37195, ZIP9, GLR2.4, STP6, AT5G33370, AT5G56120, UGD2, FRS8, AT1G47450, AT3G04220, AT1G34030, FP6, AT4G31790, AT3G24100, ABCG43, NHX8, CSTF77, AT5G47160, AT5G44470, F2KP, EMB976,
AT3G23350, AT1G77270, RHA1, AT4G28340, AT5G17850, AT1G29430, TSC10A, AT1G49170, AtS40-3, AT3G63480, AT2G42310, AT1G12030, AT1G25390, AT3G09200, AT5G05200, AtIPCS2, AT5G48710, AT5G49152, PLP1, AT1G44094, AT5G26090, LOG2, TET8, AT1G18770, AT3G52690,
AT4G33890, TBL18, EDS1, AT3G20180, AT3G48515, AT3G56510, AT3G58700, AT4G14020, MAN1, AT2G41060, AT1G48280, RTFL22, AT1G49450, ACR10, AT4G27380, AT3G26750, AT1G32920, GRF4, AT1G55090, MEE51, AT1G25320, AT4G18670, MAN7, AT3G24070, PnsB2,
FBH4, PAB7, VHA-A1, AT5G53740, CYP716A2, BIO1, JMJD5, AT4G39810, AT1G76880, AT3G28650, AT2G42340, AT3G53390, SDG2, AT3G58800, CDC5, PMM, AT1G48230, AT1G63105, AT4G33550, NHD2, SPA3, AT2G41082, AT5G14530, CHB3, AT1G79540,
AT1G02260, GAMMA-H2AX, AT5G36930, LCR58, AT5G65180, AT5G58930, AT4G29620, ATRZ-1A, AT3G60200, RTFL15, CER10, AT3G15548, CIPK26, AT3G04650, AT2G43235, GC5, AT4G25830, AT4G34400, AT5G43710, AT2G41790, AT5G60460, GH9B12, EMB1006, AT1G16930, HCD1,
EMB3131, AT3G13410, AT1G20470, AT4G24026, AT5G27440, AT1G63295, AT5G48335, AT2G29660, PCB2, AT3G61160, AT4G22290, AT3G05936, AT5G27020, PTAC5, AGP14, AT1G27435, AT2G41250, AT5G41740, AT5G63480, ANX2, rps15ab, UBP17, AT5G62060, FRS9, REP,
AT1G16489, AT1G14560, BRG2, ABCE1, AT3G50710, LEA3, ACX1, AT5G44572, AT1G21990, MYB110, SRO2, AT4G37483, HY5, GNL2, AT1G12540, KCO6, ZF14, CLC-F, ADK1, AT2G43260, AT3G07070, HTB9, AT1G50603, AT4G13960, CPL3,
AT2G29520, IAA6, AT2G44310, AT2G28490, CDL1, ATSRL1, AT5G42470, AT5G28620, AT2G41475, HTB4, RVE8, SUMO1, PRXR1, AT5G44860, DCAF1, AT3G56350, AT2G17880, ERD4, ABCG4, WAKL5, ARLA1D, AT5G10560, AT1G09150, HVA22E, AT1G58170,
PRORP2, AT2G02410, AT2G01250, GLE1, VPS46.1, AT4G38100, AT5G63270, WRKY36, AT2G20110, AT1G52990, FAS4, SIP2, GLTP1, NAC2, ZIP11, PP2A-2, AT5G39730, AT5G57200, AT3G28440, AT3G61080, GATA7, NAC074, AT1G30814, AT3G50695, AT1G13780,
AT2G03430, AT3G60520, RL6, AT2G35380, AT2G41480, AT1G07500, CPK16, ERD7, AT5G16800, CAM6, AT1G57830, UBP24, AT5G60150, AT1G49730, AGL30, AT4G17670, AT1G30282, AT5G54450, AT4G37030, GLY1, AT1G68250, AT5G57700, AT2G46140, AT3G54310, AT5G62110,
ELF4-L1, GATA16, IQD19, FUT6, RMA3, AT3G16280, AT3G08630, AT5G01780, AT5G57080, AT5G24250, PCR11, AT1G71840, AT5G03830, GAMMA CA1, CYP77A4, ADF1, ROT3, AT2G40350, AT3G25855, SQP1, CYP81K1, EMB2261, AT2G22880, ROPGEF2, AT5G23903,
VIN3, AGL75, AT1G36150, PAA2, AT4G31430, AT2G38370, AT5G48240, GGPS1, APX5, CYCP4;2, AGL65, AT5G22200, SHOC1, AT4G32530, AT5G64730, AT3G31430, LPA3, CNX3, AT5G57567, NCS1, APC1, AT4G35750, AT5G51890, AT1G80290, GGT4,
ALIS5, MIRO2, NAC063, PI-4KBETA1, AT2G36570, AT1G59960, AT3G24612, AT5G01380, JAL22, EXT13, AT2G16960, BGLU21, AT2G36930, AT5G39895, RBP47B, RTFL7, RPN10, AT3G25910, AT2G01300, EXO70H3, AT2G15270, AT5G19940, AT4G16500, AT5G01760, AT2G34224,
AT1G56710, AT5G06930, AT5G18760, AT3G21410, AT5G17795, AT3G27270, AT1G79570, AT3G51250, AT3G09800, AT4G40011, AT3G04930, AtIPCS3, AT2G05220, ABCI15, AT1G44820, AT5G39090, AT4G26380, AT2G46787, TKL, AT5G23160, AT5G50310, AT2G32295, AT3G55550, AT4G31265, AT3G14431,
AT3G54760, AT4G19645, ABCG35, PRH75, AT1G31410, AT1G21864, TIM44-2, TTN5, AT4G28070, RFO1, AT4G08351, PYD4, CYP94B2, ATKRS-1, AT5G62730, AT1G80970, EDA32, AT1G15650, AT5G22550, CGA1, AT1G24560, AT3G44590, AT3G56520, AT2G05753, RPS15AD,
GRP18, NSH3, AT1G05540, AT2G45406, AT1G31150, HVA22B, MCM9, LCR10, PGR5, AT2G45780, MYB70, AT1G53930, WRKY58, WRKY48, PSF1, AT4G32340, DHS1, AT1G14455, AT5G58900, AT4G04690, UMAMIT8, AT3G13950, VPS45, JAZ11, AT3G49630,
AT5G58200, UMAMIT42, AT1G68350, AHG2, AT3G12900, MRH1, AT2G46940, SUVR4, AT3G22230, SPL12, AT3G17350, AT3G19200, AT1G49840, BAG7, AT2G32630, AT5G06890, AT3G01450, GolS7, SPL9, AT2G26860, AT3G46990, AT2G01275, AT3G05193, AT1G19880, AT1G80990,
KEA4, TT4, NF-YB7, AT1G65240, AT5G48530, XLG3, AT5G41120, SUS2, UCC1, AT1G78560, AT3G27500, NRT2.4, RALFL15, PAP2, AT5G17110, AT3G53550, SERAT1;1, EID1, DL1E, AT3G53360, ALKBH2, AIP2, MPK3, PP2-B11, AT5G22780,
AT4G21240, bZIP6, GAUT14, PGI1, AT3G52270, AT2G22100, AT4G27652, GASA5, AT4G38950, AT2G40081, AT1G24388, EXT3, AT1G75360, AT4G39361, GSTZ1, AT3G26050, AT1G04320, AT5G64395, AT2G32487, AT2G44700, AT1G78010, APD4, AT1G80630, AT4G30990, CYP96A9,
QWRF4, AT4G00580, AT2G37320, AT2G46300, AT3G26820, AT1G18170, AGP20, PBCP, AT3G01400, AT4G18490, ROC5, AT1G09130, AGC1.5, AGO3, AT4G38980, AT1G65020, AT4G21630, AT1G70340, AT1G12650, AT5G12060, AT5G02440, GLP9, ORS1, AT1G71530, AT3G16300,
AT5G41580, PFI, AT1G09812, DIN11, GATA12, AT2G38365, AT1G71080, AT5G64505, AT4G21780, PARP2, TRP1, AT3G58676, DFL1, AT5G59540, AT4G32090, AT1G49700, AT4G28180, AT5G52552, GEX3, PMSR4, AT3G21710, NHX6, AT1G10150, AT3G62850, AT4G23030,
AT1G42525, DPMS3, AT4G09930, RS2Z33, AT2G21570, PHT1;8, LAG1, AT3G50190, AT4G23390, AT1G73655, AT5G24620, GGH3, AT5G50830, MAF3, AT1G73900, CESA1, AT1G63070, WPP3, AT3G10986, AT5G01570, IRT2, GATA14, DBP1, AT1G12340, AT2G46000,
AT3G17070, SCL1, G4, AT5G59400, HIPP27, AT3G01705, AT4G30230, AT1G26590, AT3G29152, AT5G62400, AT5G26690, ASML2, AT2G42330, CAT6, AT2G28270, AT4G26400, AT3G01950, AT3G49220, AT3G51180, PTR3, AT1G23880, AT1G09245, AT5G19170, AT4G10010, MBD11,
FAD2, AT3G29310, ASF1B, AOC1, AT5G40710, AT2G46600, ARI8, AT5G59305, AT5G47710, AT2G22805, AT2G44930, CYP721A1, AT1G04030, AT4G22820, AT2G16200, GRP3S, AT3G13403, HCF164, AT4G38092, RALFL29, AT2G33855, MIA40, AT4G14290, CYCT1;3, AT4G31150,
BRG3, AR781, AT4G21910, AT3G57730, ROT4, HSFA7A, AT3G12420, PANC, PYL2, AT3G19500, AT5G42450, AT1G07020, AT4G00695, AT3G06610, HCF107, AT5G60930, JP630, DOF4.5, AT2G43220, AT5G67610, AT3G44610, AT1G67400, P5CS2, AT5G10460, UP6,
OPT9, AT2G34740, AT2G48130, AQI, AT2G37140, GLP10, AT5G57300, AT4G19150, AT3G25260, HA3, ZFWD1, AT1G06710, AT4G18335, SOL1, AT1G54460, AT4G00700, HERK1, AT3G53600, AT4G28815, AT4G31490, AT3G62360, RID3, AT3G61840, ZPR1, PP2-B10,
ATL5, AT1G64680, AT5G61450, P58IPK, RUB3, AT1G64628, AT5G11600, AT2G22160, AAE15, AT3G03870, AT3G60972, AT3G07210, AT1G23940, HVA22J, MLP328, EMB1467, AT3G01760, AT3G13650, AT2G18850, AT5G19540, AT3G06335, AT2G38480, AT2G11462, AT4G22530, AT2G24690,
AT5G64160, PDF1A, AT5G45530, WAG1, AT3G28880, AT1G12960, AT4G40040, AT5G18403, AT4G01130, PUB22, ERF11, AT2G21220, AT5G39410, AT3G26934, TES, LHCB6, AT2G33940, CRK25, AT1G07190, NAT8, AT1G60460, AT2G29590, AT1G03070, ATM, AT5G47310,
GALT1, AT5G11820, AT4G32000, cdc2cAt, AT1G48610, RR19, AT2G04080, AT5G54660, AT3G13190, GILP, PAP6, AT1G57650, ASHR2, ftsh10, AT1G27461, AT5G38300, ATL6, AT3G28216, AT1G62981, AT5G65520, ABCG30, AT1G13480, AT1G78922, GAUT2, AT4G11521,
AT4G25370, AT1G54520, AT2G23148, GSTU7, AT5G11830, RLK4, AT4G16765, AT2G23300, AT1G76630, AT1G15825, ABCB13, AT1G18760, ETP1, AT2G39430, ERD2B, AT4G33760, CAX3, GAE2, STOP1, AT2G45434, AT1G48460, AT1G55040, AT4G11100, AT3G49440, XCT,
BCE2, AAC1, AT1G78865, AT4G16530, AT5G53790, SAUR36, AT5G53050, GATA17, AT1G76980, WOX13, SIB2, AT3G55780, PMT1, AT4G35710, CCS, AT5G22050, ELF9, MEE48, AT5G15815, HSL1, AT3G18760, AT1G12600, AT1G55930, AT4G21650, AT5G08350,
CDT1B, AT4G13495, WAVH2, AT3G25795, SKIP, LCR69, PnsL3, AT4G11405, AT5G25420, AT2G47100, NIG, PEX3-1, AT1G61920, AT3G43960, ORP1D, CKX3, MYB115, AT1G70650, AT5G19240, AT5G15060, AT3G52330, AT2G43110, OTP81, AT5G66260, AT2G27240,
PNP-A, AT3G07580, AT1G04425, AT4G30900, LSMT-L, AT1G33900, SIS, GN, AT3G46870, AT3G55600, PTAC13, GATL10, AT3G26630, RALFL4, AT3G03880, AT5G05795, APR3, AT3G44850, ROP1, AT1G30630, AT2G19790, MBD5, TPS2, AT1G02420, AT2G41040,
CLPS3, CRCK2, AT1G64260, ATOEP16-4, AT3G50337, AT5G22100, PECT1, AT3G13340, bZIP4, AT3G22000, AT1G65220, MYBR1, APR2, AT1G10100, AT4G23960, SYP51, AT4G14345, AT4G20790, AT5G08650, AT2G42710, AT4G28260, AGP23, AT5G61510, AT3G61118, APL1,
AT2G24692, AT4G36515, HSFA9, AT3G55646, AT1G22800, AT3G49055, AT1G70590, AT5G18880, AUR2, AT5G02160, AT2G47380, RGP1, AT1G15640, MEK1, AT3G06070, SQS1, AT1G02816, MIR413, AT5G59350, NAC045, TTR1, AT1G24650, XIH, DSS1(V), AT5G66250,
AT2G31018, AT5G02330, MGT4, AT5G51900, IDH2, POLH, AT5G16380, AT1G51310, LRS1, AT2G26940, ER-ANT1, MIR866, SMC5, DAZ3, AT2G32210, AT2G46900, GOS12, AT3G62190, MYB118, FIP2, AT1G66430, EXPA6, TOC64-III, AT3G48180, AT2G14850,
TMT1, AT4G11000, AT5G41920, MIPS1, PRMT6, AT2G45730, PSD3, AT1G35181, AT2G43800, AT1G26520, ENODL9, VPS9A, AtSec20, AT2G21690, AT1G78310, AT5G01430, PME31, AT2G25420, AT1G51530, AT5G60310, AT4G32190, SBP1, LURE1.1, PYL10, DOT3,
AT2G30505, HDA15, AT1G70949, SLK3, AT5G58740, AT2G40560, AT2G43590, AT2G04620, PUB25, AT3G48760, AT5G43400, CBL3, AT1G63300, RALFL13, SYCO ARATH, LPLAT1, EYA, AT5G63820, AT1G23250, AT5G67540, AT5G01130, AT2G37190, AT5G60720, AT1G26500, AT5G26110,
COR413IM1, CHUP1, AT3G26760, AT5G26070, AT4G30240, AT1G50760, PQL3, AT1G62070, AT1G44085, AT3G05250, AT3G62640, AT5G28040, AT4G39930, SCPL34, DWA2, CPK23, AT5G39910, AT2G43210, AT3G48570, VIIIB, ERF-1, AT2G44300, PDV1, AT3G20900, EIF4E,
AT1G66180, LpxD1, AT1G29060, AT3G44784, AT1G29520, AT1G13540, CPL5, AT1G10610, AT3G03430, AT3G61670, AT4G14920, AT3G52905, EXPB1, AT4G26940, MPK10, PES1, AT2G25740, AT1G54215, AT1G48390, WHY3, AT4G29650, AT1G61490, AT1G66250, AT1G21440, AT1G43005,
Phox3, LPA66, AT5G17090, FBP7, AT5G44920, AT3G21310, AT3G22920, CYP96A2, AT1G75670, DRB5, PIPK11, KCS11, AT3G17626, AT1G66000, AT3G03010, AT3G51510, UBC34, PUB29, AT4G14090, ABCE3, AT4G16960, POLA2, AT2G28605, MIR167a, AT1G57720,
AT2G43850, AT3G12830, AT3G61270, AT3G09760, AT3G45220, AT3G45040, AT4G25620, AT1G54980, BRXL4, MYB3R-3, AT5G05180, AT1G30580, ATXRCC1, AT4G03405, AT5G48480, AT1G04985, AT2G24700, AT1G06135, AT3G11160, AT5G48657, AT4G29260, AT4G15150, Cpn60beta3, AT4G29700, AT4G13010,
AT1G67785, ABCB22, AT4G11876, CYP79C2, AT5G38700, AT2G36410, AT4G11870, VCL1, CHX26, AT5G61680, NSL1, SEC3A, AT5G59460, AT5G09800, AT3G02468, DGK7, AT1G58060, CK1, AT4G34760, AT2G16270, EXPB2, P1R1, AT1G72250, AT2G39670, AT3G58980,
AT3G26990, GSTU1, AT5G66520, AT5G39365, AT3G15350, G18E, AT1G78895, MYB49, AT5G07970, AT2G03250, AT1G29770, AT3G14880, SAB, AT4G38700, AT1G19750, DA1, FNR1, AT1G19620, AT5G08060, AT3G25570, DUF2, AT5G60940, CLPC1, AT5G15610, EBF2,
AT5G54880, CPSRP54, AT3G57340, AT1G11020, AT5G37860, AT2G17556, AT1G79470, GTA2, AT5G16250, AT2G20830, AT3G24518, AT5G50860, AT5G44050, ARO1, AT5G47400, AT5G20225, AT3G62270, AT3G26430, AT1G76070, AT5G40640, AT5G43520, AT5G24580, PSF2, GDU2, AT5G62550,
AT4G02400, AT3G44240, AT4G22370, PDE337, AT5G39460, AT5G45490, ZFHD1, AT3G63052, AT1G56385, AT5G66970, AT1G67670, AT1G78520, AT1G63170, AT4G11730, AT1G12590, AT2G31730, AT1G71450, AT2G30150, AT5G18661, AT4G22265, AT1G60000, AT2G03140, UBC10, AAE3, AT1G03180,
AT3G26380, AT3G53294, AT3G58910, WIP1, AT2G43310, KAB1, AT2G45750, AT1G76994, SDRB, AT5G40405, AT2G14290, CYP96A12, AT2G05160, AT3G01513, ABCG15, AT1G06730, SYTB, AT1G65490, AT2G34820, AT3G58310, PELPK1, AT3G57840, RPL23AA, DUR3, SWEET16,
RS31, SYP122, SIGC, AT5G66390, AT1G14020, AT5G65900, AT2G42990, AT5G05840, AT5G26620, SNRK2.5, AT1G35537, AT3G11591, AT3G57880, CCoAOMT1, PER4, AT4G00560, AT1G73040, AT4G35810, FCLY, AT4G22785, AT4G29415, AT2G16005, AT1G26620, MIR859, AFR,
AT3G02220, AT5G25752, APO2, AT1G15165, CYP71A13, GEX2, AT2G21990, AT2G19385, ARA-2, AT1G01080, AT1G19340, AT3G12100, AT1G26100, AT4G25690, NTMC2T6.2, AT5G27340, TPR2, MSBP1, AT5G45275, PGM2, AT3G46450, AT3G61810, AT3G21338, AT3G12710, AT4G34265,
AT1G07990, AT3G22410, AT1G08180, OASC, APC6, AT4G39795, GGP3, PSAT1, GRIK1, AT5G41100, AT5G04710, TAP38, AT1G61780, AT2G02690, ACR7, EMB1290, AT1G28815, TAF7, AT5G08480, CAD1, Phox4, AT5G55330, AT3G56160, AT4G03827, ACX6,
KRP2, AT1G28090, AT5G38490, AT5G15300, AT1G60995, AT1G14940, AT5G13810, AT3G11402, AT4G01030, PLDBETA2, AT3G13677, AT1G68580, AT3G15090, UGT73D1, VAMP714, AT1G45332, PIL5, AT1G33330, CYP716A1, SEN1, AT4G20820, AT2G47500, AT3G02420, AT3G44170, AT4G32930,
AUR1, PAP8, AT1G62760, FBA1, FLA11, CBL, AT4G16490, AT3G23600, NFU1, AT1G51980, MLO4, RBL13, AT1G66810, WRKY43, XYP2, AT2G34190, HB-12, MED10A, AT1G02890, AT1G09510, AT2G32310, RHD3, NAC085, AT2G06000, AT5G41110,
AT5G05790, AT5G52495, AT2G44710, NAP7, AT3G42725, ENODL15, PHB3, AT4G08460, AT1G23450, AGP22, PRA1.B4, AT3G57320, AT1G30170, TROL, AT5G45700, NAC006, MYB87, AT3G61370, AT1G02110, MTHFR1, AT4G36970, AT1G09280, AT1G49590, DEG11, LACS9,
AT2G04220, AT4G39320, AT2G28725, AT2G02490, AT2G19460, AT4G17998, AT5G11020, TCP-1, AT2G43250, UVI4-LIKE, AT2G40290, AT1G78400, AT1G55260, AT1G77260, HSL2, KCS13, AT1G05340, AT2G41473, ZAR1, AT5G65650, MIR171b, AT5G20220, AT2G22220, IMD3, AT1G14688,
AT5G40630, AT1G60010, AT1G14170, AT1G55525, AT1G61970, AT1G76460, NRPD7, ckl7, AT5G54560, MGT1, AT1G01350, DHAR3, AT4G38930, AT4G08380, AT1G73770, AT4G08345, AT5G03640, Cand6, WAK1, AT5G11810, PEP, MYB77, AT1G58245, AT3G51220, NYE1

Family: MYB
Product: myb domain protein 77
GEO sample: GSM1925473
